# primary segmental tracheal branch

Organism: Drosophila melanogaster
Source: FlyBase phenotype annotations (phenotypic class, or the anatomical structure affected)

A primary branch of the tracheal system.

Genes whose perturbation gives this phenotype (1):
- sl (small wing): sl<unspecified> PMID:15229181

Identifier: FBbt:10000445
Parent terms: is a tracheal branch
